nuclear mRNA surveillance
Candida albicans SC5314, Gene Ontology annotations

A process that identifies and degrades defective or aberrant mRNAs within the nucleus.

Identifier: GO:0071028
Synonyms: nuclear aberrant mRNA catabolic process; nuclear mRNA quality control
Parent terms: is a nuclear-transcribed mRNA catabolic process; is a nuclear RNA surveillance
Child terms with annotated genes: nuclear mRNA surveillance of meiosis-specific transcripts (5); nuclear mRNA surveillance of mRNA 3'-end processing (3)
Aspect: biological process
Evidence codes: IBA biological aspect of ancestor

Genes annotated directly: involved in, IBA (9):
CAALFM_C106540CA CAALFM_C206660WA CAALFM_C209160WA CAALFM_C305990CA CAALFM_C402090CA CAALFM_CR02550CA GBP2 RRP42 SBP1

Further genes annotated to more specific terms (6):
- CAALFM_C109790CA (TRAMP complex RNA-binding subunit)
- CAALFM_C112350WA (exosome catalytic subunit)
- CAALFM_C209650WA (uncharacterized protein)
- CAALFM_C700250CA (uncharacterized protein)
- PAP1 (polynucleotide adenylyltransferase)
- RRP6 (exosome nuclease subunit)
